Organism: Homo sapiens
Source: Harmonizome dataset DGIdb Drug Targets 2026
Set type: drug
Association: protein-drug associations by data aggregation and curation
Measurement: association by data aggregation

Genes (12):
- STAT1 (signal transducer and activator of transcription 1)
- SENP6 (SUMO specific peptidase 6)
- SENP7 (SUMO specific peptidase 7)
- SENP8 (SUMO peptidase family member, NEDD8 specific)
- CASP3 (caspase 3)
- SMN2 (survival of motor neuron 2, centromeric)
- SMN1 (survival of motor neuron 1, telomeric)
- NPC1 (NPC intracellular cholesterol transporter 1)
- RAB9A (RAB9A, member RAS oncogene family)
- HTT (huntingtin)
- MAPK1 (mitogen-activated protein kinase 1)
- ATAD5 (ATPase family AAA domain containing 5)

Gene set: IPRIFLAVONE
Link: https://dgidb.org/results?searchType=drug&searchTerms=IPRIFLAVONE
